Nocardioides sp. KP7: curated Gene Ontology annotations
Source: UniProt-GOA
Evidence codes: IDA direct assay

1-hydroxy-2-naphthoate 1,2-dioxygenase activity (molecular function, GO:0018582)
- phdI (1-hydroxy-2-naphthoate 1,2-dioxygenasee): enables, IDA PMID:9525941

2-formylbenzoate dehydrogenase (NAD+) activity (molecular function, GO:0018474)
- phdK (2-formylbenzoate dehydrogenase): enables, IDA PMID:9335300

4-(2-carboxyphenyl)-2-oxobut-3-enoate aldolase activity (molecular function, GO:0018803)
- phdJ (Trans-2'-carboxybenzalpyruvate hydratase-aldolase): enables, IDA PMID:9473051

iron ion binding (molecular function, GO:0005506)
- phdI: enables, IDA PMID:9525941

phenanthrene catabolic process (biological process, GO:0042216)
- phdJ: involved in, IDA PMID:9473051
- phdK: involved in, IDA PMID:9335300
- phdI: involved in, IDA PMID:9525941

protein homooligomerization (biological process, GO:0051260)
- phdI: involved in, IDA PMID:9525941
